anterograde axonal transport of mitochondrion (GO:0098957)
Drosophila melanogaster, FlyEnrichr library GO Biological Process GeneRIF Predicted zscore

Set type: genes predicted for the term from their co-expression with genes already linked to it

Genes (70):
didum Pcyt2 Cadps chb rdgB RhoGEF3 Usp8 trio Afti Syn rhea comt Als2 unc-13 Mical bchs Srpk79D hiw Mhcl Pcf11 shot Fancm poe tud brp
Bruce jar Duba scrib nwk Nep4 Dys anchor Msp300 spen beta-Spec spir Dab pan Lrrk mib2 Itpr Wnk shi Nrx-1 Pi4KIIIalpha Pkn Vps8 Khc-73 Rbcn-3A
Lpin Dap160 kis ATP7 stmA sws Nf1 Ace slgA toc lap fwd Hcs par-1 PlexA Pdk1 CLIP-190 Wdr62 ACC futsch
